Gene set: Oculootodental syndrome ORPHA:99806
Species: Homo sapiens
Database: Enrichr library Orphanet Augmented 2021
Set type: genes associated with a disease
Resource: http://www.orphadata.org/

Genes (102):
ADISSP ADPRS ADRM1 APEX2 ARMC7 ASF1B AURKAIP1 BAK1 BAX BBC3 BCL2L12 BLOC1S4 BRMS1 C11orf98 C9orf40 CCDC137 CDCA4 CFL1 CHCHD1 CKS2 COMMD5 CTU1 DCTPP1 DNLZ DNTTIP1
EFNA4 EIF4EBP1 EIF6 EMC6 EMC8 ETV2 EXOSC4 FADD FGF19 FGF3 FKBPL GADD45GIP1 H2AX JPT1 KCTD5 LAGE3 LSM4 LYPLA2 MAD2L1BP MAD2L2 MPG MRGBP MRPL11 MRPL12 MRPL28
MRPL36 MRPS12 MRPS2 MRPS34 MTFP1 NPM3 NT5C NTMT1 NXT1 OVCA2 OXLD1 PDRG1 PFN1 PHF23 POLD1 POP7 PPP1CA PPP1R14B PPP1R35 PPP4C PRELID1 PUSL1 RBM42 RPP25L RPUSD1
SAC3D1 SDHAF1 SLC39A1 SLC52A2 SLX9 SNAPC2 SNRPB SSNA1 STRA13 THAP11 TK1 TMEM203 TMEM250 TSR3 UBE2C UBE2I UBE2J2 UFSP1 UQCC4 WDR18 YDJC ZDHHC12 ZNF408 ZNF511 ZNF581
ZNF593 ZNHIT2
